m7G(5')pppN diphosphatase complex
Gallus gallus, Gene Ontology annotations

A homodimeric protein complex that catalyzes the reaction: 7-methylguanosine-5'-triphospho-5'-pholynucleotide + H20 = 7-methylguanosine-5'-phosphate + polynucleotide.

Identifier: GO:0106095
Synonyms: 7-methylguanosine-5'-triphospho-5'-polynucleotide 7-methylguanosine-5'-phosphohydrolase enzyme; DCS1 decapping scavenger complex; M(7)G(5')pppN pyrophosphatase enzyme; m7G(5')pppN diphosphatase enzyme; m7G(5')pppN pyrophosphatase enzyme
Parent terms: is a phosphatase complex
Aspect: cellular component
Evidence codes: IEA electronic annotation

Genes annotated directly (1):
- DCPS (decapping enzyme, scavenger): part of, IEA
